microRNA set: ribosomal large subunit binding (GO:0043023)
Species: Homo sapiens
Database: miEAA, GO Annotations indirect mature

microRNAs (324):
hsa-miR-7157-5p, hsa-miR-3920, hsa-miR-4779, hsa-miR-187-5p, hsa-miR-6506-5p, hsa-miR-4696, hsa-miR-373-3p, hsa-miR-548c-3p, hsa-miR-6833-3p, hsa-miR-6861-5p, hsa-miR-106b-5p, hsa-miR-646, hsa-miR-4703-3p, hsa-miR-4668-3p, hsa-miR-605-5p, hsa-miR-16-1-3p, hsa-miR-1324, hsa-miR-548av-3p, hsa-miR-512-3p, hsa-miR-296-3p, hsa-miR-450a-1-3p, hsa-miR-5011-3p, hsa-miR-6778-3p, hsa-miR-522-3p, hsa-miR-15a-3p,
hsa-miR-4704-3p, hsa-miR-6820-3p, hsa-miR-5197-3p, hsa-miR-6893-3p, hsa-miR-410-3p, hsa-miR-6072, hsa-miR-4259, hsa-miR-4666a-5p, hsa-miR-599, hsa-miR-4768-5p, hsa-miR-144-3p, hsa-miR-520a-5p, hsa-miR-26a-5p, hsa-miR-32-5p, hsa-miR-548at-5p, hsa-miR-548az-5p, hsa-miR-4766-3p, hsa-miR-93-3p, hsa-miR-519d-5p, hsa-miR-10a-3p, hsa-miR-3180-5p, hsa-miR-362-3p, hsa-miR-193b-3p, hsa-miR-302d-5p, hsa-miR-203a-3p,
hsa-miR-3169, hsa-miR-4270, hsa-miR-6891-3p, hsa-miR-421, hsa-miR-3115, hsa-miR-20a-5p, hsa-miR-4739, hsa-miR-5089-5p, hsa-miR-520f-5p, hsa-miR-520a-3p, hsa-miR-95-5p, hsa-miR-4450, hsa-miR-222-3p, hsa-miR-511-5p, hsa-miR-607, hsa-miR-149-5p, hsa-miR-3671, hsa-miR-1976, hsa-miR-4722-3p, hsa-miR-1228-3p, hsa-miR-4468, hsa-miR-889-3p, hsa-miR-377-5p, hsa-miR-3190-5p, hsa-miR-3942-5p,
hsa-miR-19b-3p, hsa-miR-1283, hsa-miR-370-3p, hsa-miR-455-3p, hsa-miR-208a-3p, hsa-miR-4484, hsa-miR-634, hsa-miR-6868-3p, hsa-miR-4703-5p, hsa-miR-195-5p, hsa-miR-93-5p, hsa-miR-4428, hsa-miR-8485, hsa-miR-4725-3p, hsa-miR-8053, hsa-miR-580-5p, hsa-miR-6750-3p, hsa-miR-519d-3p, hsa-miR-4323, hsa-miR-4537, hsa-miR-653-3p, hsa-miR-3118, hsa-miR-335-5p, hsa-miR-650, hsa-miR-4676-5p,
hsa-miR-134-5p, hsa-miR-6756-5p, hsa-miR-3692-3p, hsa-miR-586, hsa-miR-92a-3p, hsa-miR-5011-5p, hsa-miR-6753-5p, hsa-miR-4314, hsa-miR-6757-3p, hsa-miR-4756-5p, hsa-miR-3161, hsa-miR-2681-5p, hsa-miR-4719, hsa-miR-3156-3p, hsa-miR-1237-3p, hsa-miR-5688, hsa-miR-548v, hsa-miR-4700-3p, hsa-miR-329-3p, hsa-miR-3612, hsa-miR-383-3p, hsa-miR-4716-5p, hsa-miR-520b-3p, hsa-miR-4773, hsa-miR-668-3p,
hsa-miR-1277-5p, hsa-miR-520d-5p, hsa-miR-526b-3p, hsa-miR-505-3p, hsa-miR-101-3p, hsa-miR-466, hsa-miR-29a-5p, hsa-miR-24-3p, hsa-miR-2054, hsa-miR-4732-3p, hsa-miR-2467-3p, hsa-miR-3163, hsa-miR-155-5p, hsa-miR-4319, hsa-miR-4731-5p, hsa-miR-5700, hsa-miR-3122, hsa-miR-210-3p, hsa-miR-6858-3p, hsa-miR-6891-5p, hsa-miR-3908, hsa-miR-302e, hsa-miR-4662a-5p, hsa-miR-4257, hsa-miR-6801-5p,
hsa-miR-4684-5p, hsa-miR-454-3p, hsa-miR-423-5p, hsa-miR-130b-3p, hsa-miR-483-3p, hsa-miR-3912-3p, hsa-miR-3173-3p, hsa-miR-302a-3p, hsa-miR-627-3p, hsa-miR-4672, hsa-miR-4717-5p, hsa-miR-1321, hsa-miR-1293, hsa-miR-587, hsa-miR-4755-3p, hsa-miR-103a-3p, hsa-miR-575, hsa-miR-26b-5p, hsa-miR-186-3p, hsa-miR-345-3p, hsa-miR-6888-5p, hsa-miR-208b-3p, hsa-miR-4284, hsa-miR-30c-5p, hsa-miR-6745,
hsa-miR-221-3p, hsa-miR-107, hsa-miR-4524b-3p, hsa-miR-3529-3p, hsa-miR-224-5p, hsa-miR-431-5p, hsa-miR-4515, hsa-miR-193a-3p, hsa-miR-331-3p, hsa-miR-4271, hsa-miR-3662, hsa-miR-3646, hsa-miR-6892-5p, hsa-miR-6766-5p, hsa-miR-4261, hsa-miR-520h, hsa-miR-576-3p, hsa-miR-7-2-3p, hsa-miR-124-3p, hsa-miR-329-5p, hsa-miR-6511a-5p, hsa-miR-603, hsa-miR-4768-3p, hsa-miR-33a-3p, hsa-miR-20b-5p,
hsa-miR-1248, hsa-miR-372-3p, hsa-miR-142-3p, hsa-miR-3941, hsa-miR-92b-3p, hsa-miR-6809-5p, hsa-miR-4301, hsa-miR-501-3p, hsa-miR-23b-3p, hsa-let-7b-5p, hsa-miR-492, hsa-miR-6814-5p, hsa-miR-5704, hsa-miR-30a-5p, hsa-miR-3913-5p, hsa-miR-190a-3p, hsa-miR-5571-3p, hsa-miR-5589-5p, hsa-miR-6499-3p, hsa-miR-3164, hsa-miR-302b-3p, hsa-miR-150-3p, hsa-miR-4282, hsa-miR-2115-3p, hsa-miR-216b-3p,
hsa-miR-4435, hsa-miR-548b-3p, hsa-miR-1279, hsa-miR-192-5p, hsa-miR-6727-3p, hsa-miR-1827, hsa-miR-6768-5p, hsa-miR-520g-3p, hsa-miR-374b-3p, hsa-miR-6783-5p, hsa-miR-5689, hsa-miR-4789-5p, hsa-miR-17-5p, hsa-miR-3148, hsa-miR-4433a-3p, hsa-miR-524-5p, hsa-miR-4801, hsa-miR-5682, hsa-miR-6809-3p, hsa-miR-4731-3p, hsa-miR-6516-5p, hsa-miR-302b-5p, hsa-miR-320a-3p, hsa-miR-16-5p, hsa-miR-4643,
hsa-miR-377-3p, hsa-miR-25-3p, hsa-miR-7113-5p, hsa-miR-6776-5p, hsa-miR-3934-5p, hsa-miR-3691-3p, hsa-miR-1225-5p, hsa-miR-363-5p, hsa-miR-585-5p, hsa-miR-5683, hsa-miR-6780b-5p, hsa-miR-598-3p, hsa-miR-125b-5p, hsa-miR-5681a, hsa-miR-573, hsa-miR-5089-3p, hsa-miR-15b-5p, hsa-miR-5579-5p, hsa-miR-619-5p, hsa-miR-4521, hsa-miR-502-3p, hsa-miR-548n, hsa-miR-6730-5p, hsa-miR-3616-5p, hsa-miR-7-1-3p,
hsa-miR-488-3p, hsa-miR-520d-3p, hsa-miR-8087, hsa-miR-625-5p, hsa-miR-525-5p, hsa-miR-6504-3p, hsa-miR-122b-5p, hsa-miR-302d-3p, hsa-miR-150-5p, hsa-miR-182-5p, hsa-miR-3663-5p, hsa-miR-5571-5p, hsa-miR-215-5p, hsa-miR-4715-5p, hsa-miR-548an, hsa-miR-657, hsa-miR-4310, hsa-miR-342-3p, hsa-miR-520c-3p, hsa-miR-302c-3p, hsa-miR-4789-3p, hsa-miR-15a-5p, hsa-miR-548t-5p, hsa-miR-4740-3p, hsa-miR-520e-3p,
hsa-miR-4709-5p, hsa-miR-106a-5p, hsa-miR-4511, hsa-miR-6754-5p, hsa-miR-4279, hsa-miR-24-2-5p, hsa-miR-4483, hsa-miR-670-5p, hsa-miR-5186, hsa-miR-125a-5p, hsa-miR-5685, hsa-miR-3189-5p, hsa-miR-4441, hsa-miR-4690-3p, hsa-miR-5587-5p, hsa-miR-6747-3p, hsa-miR-31-5p, hsa-miR-495-3p, hsa-miR-24-1-5p, hsa-miR-224-3p, hsa-miR-877-3p, hsa-miR-484, hsa-miR-6086, hsa-miR-3121-3p
